Organism: Caenorhabditis elegans
Source: Gene Ontology annotations
Aspect: molecular function
Evidence codes: IBA biological aspect of ancestor; IEA electronic annotation

Genes annotated directly (2):
- tps-2: enables, IEA; IBA
- tps-1: enables, IEA; IBA

GO term: alpha,alpha-trehalose-phosphate synthase (UDP-forming) activity
Catalysis of the reaction: UDP-glucose + D-glucose-6-phosphate = UDP + alpha,alpha-trehalose-6-phosphate.
Identifier: GO:0003825
Synonyms: transglucosylase activity; trehalose 6-phosphate synthase activity; trehalose 6-phosphate synthetase activity; trehalose-phosphate synthase activity; trehalose-phosphate synthetase activity; trehalosephosphate-UDP glucosyl transferase activity
Parent terms: is a UDP-glucosyltransferase activity
